maturation of LSU-rRNA (GO:0000470)
Danio rerio, FishEnrichr library GO Biological Process 2018

Set type: genes annotated to a Gene Ontology biological process

Genes (24):
bop1, eif6, fbxw8, ftsj3, las1l, mak16, mrpl1, nhp2, nop2, nsa2, pes1, rpf1, rpf2, rpl10a, rpl35, rpl7, rpl7a, rpl7l1, rrp15, rsl1d1, snu13a, snu13b, wdr12, wdr37
